Transcription factor: HOXA13 (homeobox A13)
Species: Homo sapiens
Database: ChEA3 tissue library, liver
Content: genes co-expressed with the factor in samples of this tissue

Co-expressed genes (300):
FOLR1, CTC-295J13.3, WNT10B, KCNJ18, PASD1, AC016717.1, SPINK13, OR51B4, TRIP13, CCN5, FOXN1, NYAP2, SPMAP2, HOXC11, HMX3, BEGAIN, OR2Z1, HNRNPA1P38, RNF182, TEX36, SPINK5, ANLN, NKD2, CD55, KIF26A,
EEF1A2, SH3GL2, ART1, FAM81A, HORMAD1, SPDL1, SLC16A6, TMEM178B, NUP160, GLP2R, SMC1A, TBC1D28, SLC6A7, HOXC13, TBX1, CALHM3, RP11-622C24.1, CEP55, EIF2S3, AHRR, RP1-258N20.3, RP11-451F20.1, SBK3, ZNF860, MYO1E,
OR51B3P, FTSJ1, ALPI, CRTC3, DRGX, EIF1P4, OR51C1, CCT5, CLPTM1L, IQGAP1, POLA1, CTD-2228K2.2, PCNAP4, SEL1L2, KIAA1549, CTD-2287O16.3, OR51B2, CSE1L, OR51B5, SP9, DLX4, FOXL2, KLHL35, ICE1, EN2,
ARL14EPL, NPM1P9, WHRN, RP11-373E16.1, FOXE1, BACE2, HOXC10, MCM2, SET, ZIC2, IGFL1P1, HS6ST3, MFSD12, OLR1, SETSIP, RPL7P3, CHML, FBXL16, PRC1, MN1, IPO7, PTDSS2, RRM1, MYO10, HCN2,
RP11-810P12.1, RBBP7, CCDC34, AC138647.1, IRS4, OR51B8P, CCT8, GART, SLC7A5, HUWE1, BCOR, MUC12, FBN2, CEP72, TRABD2A, PODXL2, HNRNPR, CCDC166, KRT80, KCNQ2, CCDC92B, NCAPG2, PDHA1, RPL7A, RACGAP1,
PBK, CREG2, CIMAP1D, KRTAP13-2, RFC5, GNAL, RP6-24A23.6, SCML2P1, PPEF1, HPDL, EGFR, FBXO43, LLNLR-271C9.1, RIBC2, LY6K, HOXC9, PKN3, C5orf34, LRP8, NUB1, ITPR1, FOXL2NB, PABPC1, JPH3, NCAPD2,
IPO9, NCR3LG1, QSER1, PLP2, TCAM1P, PRELID3BP5, KCNJ12, RFWD3, TIMELESS, NDC1, BTBD3, KIF20A, SNRPA1, OR51M1, MED14, TPX2, ECT2, HOXA11, PIWIL3, TKT, PRKAA2, MCIDAS, POLA2, DNAAF5, RAN,
PALS1, OR8D1, ALPP, LRFN4, NIPA1, HMG20B, CDKN2C, RP11-429A20.2, LIMA1, GIPC3, CTC-360J11.4, SMC3, SNRNP200, RPS23P8, ZWILCH, HNRNPU, OSBPL10, TEAD1, LIN9, PIK3C2B, PPIA, NPTX1, RPL12, E2F7, UNG,
PPM1G, CBY3, UHRF1, NEK2, KIF23, FANCD2P2, FIGNL1, GPSM2, IQGAP3, NPM1, SSRP1, DTL, CDC6, RAET1K, SMS, GSTM3, ODAD2, LRRC58, DBF4B, GBX2, GPR156, CHRM4, PRKCI, KCNK15, C20orf141,
CCT7P1, COL6A4P1, SLF1, TONSL, MARK1, PRR11, SACK1D, EXO1, SMC4, SAMD11, INCENP, PRICKLE3, FOXF2, RPS2, IMPDH1, SOAT1, MASTL, GOLGA8UP, CIZ1, MCM3, SPIN1, RPLP0, FZD10, ALPL, FSTL4,
RP11-472G23.3, TM4SF20, TICRR, CAD, RP11-736N17.9, DDX46, PRPS2, MYBL2, RPL35, CENPA, LPCAT1, MED22, HOXC6, CHAF1A, RNF212, SKA3, CTD-2218K11.3, TOPBP1, HOXC8, GTF3C4, LHX4, RPL6, NCAPH, AC243687.1, PGK1,
BAZ1B, MEOX1, KDM1A, OLFML2A, CT45A10, HNRNPA1P33, RASSF8, GTF2IRD1, CTA-215D11.4, CHEK1, CCT6A, CDCA2, MSH2, PIEZO2, ARTN, GMPS, DDIAS, RP11-20I20.1, KIF18B, TNPO1, GPR158, SLCO3A1, RP11-460N20.4, LMNB1, DMRTA2
